CST6
Homo sapiens, Harmonizome dataset Pathway Commons Protein-Protein Interactions

cystatin E/M. The cystatin superfamily encompasses proteins that contain multiple cystatin-like sequences. Some of the members are active cysteine protease inhibitors, while others have lost or perhaps never acquired this inhibitory activity. There are three inhibitory families in the superfamily, including the type 1 cystatins (stefins), type 2 cystatins and the kininogens. The type 2 cystatin proteins are a class of cysteine proteinase inhibitors found in a variety of human fluids and secretions, where they appear to provide protective functions. This gene encodes a cystatin from the type 2 family, which is down-regulated in metastatic breast tumor cells as compared to primary tumor cells. Loss of expression is likely associated with the progression of a primary tumor to a metastatic phenotype. [provided by RefSeq, Jul 2008] (NCBI Entrez Gene Database, 1474)

Link: http://www.ncbi.nlm.nih.gov/gene/1474
Set type: interacting protein
Association: protein-protein associations from low-throughput or high-throughput protein-protein interaction data
Measurement: association by data aggregation

Genes (2):
GSK3B, MPG
